GO term: mesangial cell-matrix adhesion
Species: Canis lupus familiaris
Database: Gene Ontology annotations
Description: The binding of a mesangial cell to the extracellular matrix via adhesion molecules. A mesangial cell is a cell that encapsulates the capillaries and venules in the kidney.
Identifier: GO:0035759
Parent terms: is a cell-matrix adhesion
Aspect: biological process
Evidence codes: IEA electronic annotation; ISS sequence or structural similarity

Genes annotated directly (2):
- CCL21 (C-C motif chemokine ligand 21): involved in, IEA
- CD34 (CD34 molecule): involved in, ISS
